Organism: Homo sapiens
Source: Harmonizome dataset GAD Gene-Disease Associations
Set type: disease
Association: gene-disease associations curated from genetic association studies
Measurement: genetic association by data aggregation from genome-wide association and other genetic association studies

Genes (125):
ZNF311, FCGR3B, IL10, MACIR, PDE2A, GSTM1, NOS2, ETFA, ICAM1, MAL, NLRP3, N4BP1, SLC6A11, MAP3K14, REL, AMPD1, CCR6, SLC22A4, TNFAIP3, DHODH, HTR2A, AIRE, ATIC, MOB3B, TSBP1,
ENOX1, AGFG1, PTPN2, IRF5, PADI4, TYMS, MBL2, KIF5A, APOM, PON1, SPSB1, CD40, HLA-DPB1, ARHGEF3, ZNF175, ABCB1, ARID5B, ZNF774, BLK, SERPINE1, GSTT1, CERS6, MTR, CD247, CTLA4,
CARD8, ITPA, TNPO3, TANK, FCGR2A, IL1B, COL11A2, HLA-DRB1, ADORA2A, FCGR3A, PPARG, CYP1A2, CIITA, HLA-DRA, MTREX, SH2B3, PTPN22, HLA-DQA1, FCRL3, SLC19A1, LOC100130458, MMEL1, TRAF1, MDGA2, RIT2,
CDK6, ADRB2, DUSP1, ANKRD55, CD40LG, STAT4, ANAPC4, PLD4, TNF, PRKCH, IL2RA, BLTP1, ELP1, SPRED2, GCH1, IL6, GSTP1, MAP3K1, MAFB, PFKL, TNFAIP1, SOD3, CCL21, UBASH3A, RFC1,
NFKBIE, PHACTR3, MTHFR, TRHDE, VCAM1, TBX21, RUNX1, PSMA4, GALNT18, TAP2, TLR4, SOD2, TNFRSF1B, HLA-DQB1, PRKCB, IFNK, FAM107A, BTNL2, CAT, MTRR, LOC399716, ANXA3, CYP2C9, RCHY1, HLA-C

Gene list: arthritis, rheumatoid
